# GDP-mannose hydrolase activity

Organism: Arabidopsis thaliana
Source: Gene Ontology annotations
Aspect: molecular function
Evidence codes: IBA biological aspect of ancestor; IDA direct assay

Catalysis of the reaction: GDP-mannose + H2O = GMP + mannose-1-phosphate.

Genes annotated directly (1):
- NUDT9 (nudix hydrolase homolog 9): enables, IDA PMID:26049160; IBA

Identifier: GO:0052751
Parent terms: is a pyrophosphatase activity
